microRNA set: ZNF710
Species: Homo sapiens
Database: miEAA, NPInter mature

microRNAs (2):
hsa-miR-224-3p hsa-miR-665
